microRNA set: single-strand selective uracil DNA N-glycosylase activity (GO:0017065)
Species: Mus musculus
Database: miEAA, GO Annotations indirect mature

microRNAs (3):
mmu-miR-466f-3p, mmu-miR-1199-5p, mmu-miR-1896
